Organism: Homo sapiens
Source: Enrichr library PFOCR Pathways 2023
Set type: genes read from a pathway figure of a published paper
Resource: https://pfocr.wikipathways.org/

Genes (10):
- ATF2 (activating transcription factor 2)
- RAC1 (Rac family small GTPase 1)
- TAFAZZIN (tafazzin, phospholipid-lysophospholipid transacylase)
- LATS2 (large tumor suppressor kinase 2)
- JUN (Jun proto-oncogene, AP-1 transcription factor subunit)
- WNT5A (Wnt family member 5A)
- LEF1 (lymphoid enhancer binding factor 1)
- DKK1 (dickkopf Wnt signaling pathway inhibitor 1)
- LATS1 (large tumor suppressor kinase 1)
- APC (APC regulator of Wnt signaling pathway)

Gene set: PMC6476918 F1
Study: PMC6476918
